Skin - Not Sun Exposed (Suprapubic) Female 20-29
Homo sapiens, Enrichr library GTEx Tissues V8 2023

Set type: genes expressed above or below average in a tissue or tissue sample
Resource: https://gtexportal.org/home/

Up-regulated or higher (100):
COL17A1, MYC, IL20RA, CERS3, GAL3ST4, TOP6BL, KLF3, TYR, LYPD5, AHNAK2, LAMB4, ADGRF4, COL7A1, ETV3, GJB3, ALOX12B, OVCH2, DSP, SPINT3, SBSN, GAN, TRIM35, NIPAL4, PKP1, SPTSSB,
TREX2, TGM5, KLC3, OVOL1, BPIFC, BNIPL, FLG2, SLC46A2, PLA2G4F, WEE1, ACER1, SDR42E1, MFSD2A, LGALSL, DSC3, LIPK, KY, ELOVL4, SLC24A5, KLF4, ARHGEF19, MLANA, CAMSAP3, ABCA12, TRPM1,
BCL11B, SACK1F, CHP2, RAPGEFL1, WFDC5, FGFR3, SERPINB12, HOPX, DLX5, DMKN, THEM5, MYCL, CALML5, ZNF273, SIK1, XG, BLMH, TINCR, LIPM, ADRB2, NKPD1, ATP6V1C2, TFAP2A, KRTDAP, IFFO2,
IRX3, CLDN1, PNLIPRP3, KRT14, SPTLC3, SACK1G, SERPINB5, EPHB6, TET3, IL17RE, LY6G6C, CPA4, EPPK1, ZNF750, RORA, C1orf74, LIPN, TNS4, IL20RB, ASCL2, KRT77, PNPLA1, HR, CASP14, LYPD6B
